Transcription factor: Isl1 (ISL1 transcription factor, LIM/homeodomain) (part 2 of 3)
Species: Mus musculus
Database: TFLink, small- and large-scale evidence

Targets, continued:
Gm10964, Gm11027, Gm11077, Gm11146, Gm11149, Gm11168, Gm11627, Gm12185, Gm12258, Gm13090, Gm14322, Gm14325, Gm14393, Gm14401, Gm14410, Gm14443, Gm15217, Gm17402, Gm17472, Gm17535, Gm19684, Gm20403, Gm20422, Gm20431, Gm20449,
Gm20458, Gm20479, Gm20503, Gm20518, Gm20521, Gm20547, Gm20604, Gm20661, Gm20696, Gm20708, Gm20715, Gm21411, Gm21738, Gm21905, Gm21974, Gm21981, Gm21985, Gm21992, Gm2381, Gm266, Gm26620, Gm26920, Gm27021, Gm27029, Gm28036,
Gm28043, Gm28047, Gm28051, Gm28374, Gm28539, Gm28557, Gm28778, Gm29394, Gm29427, Gm2a, Gm3164, Gm3336, Gm3411, Gm3604, Gm3625, Gm3667, Gm37389, Gm37988, Gm4131, Gm42688, Gm42791, Gm42878, Gm43517, Gm43738, Gm44503,
Gm4791, Gm49342, Gm49486, Gm5089, Gm5113, Gm527, Gm5444, Gm5447, Gm5464, Gm5475, Gm6133, Gm6871, Gm7008, Gm8281, Gm973, Gm9776, Gm9821, Gm9903, Gm9925, Gm9936, Gm9949, Gm9955, Gm9996, Gmds, Gmeb1,
Gmeb2, Gmfb, Gmfg, Gmip, Gmnn, Gmppa, Gmppb, Gmpr, Gmpr2, Gna11, Gna12, Gna13, Gnai1, Gnai2, Gnai3, Gnao1, Gnaq, Gnas, Gnat1, Gnat2, Gnat3, Gnaz, Gnb1, Gnb1l, Gnb2,
Gnb3, Gnb4, Gne, Gng10, Gng12, Gng13, Gng2, Gng3, Gng4, Gng5, Gng7, Gng8, Gnl2, Gnl3, Gnl3l, Gnpat, Gnpda1, Gnpda2, Gnpnat1, Gnptab, Gnptg, Gns, Golga1, Golga3, Golga4,
Golga5, Golga7, Golgb1, Golm1, Golm2, Golph3, Golph3l, Golt1b, Gon7, Gopc, Gorab, Gorasp2, Gosr2, Gp1bb, Gpaa1, Gpank1, Gpat2, Gpat3, Gpat4, Gpatch1, Gpatch2, Gpatch2l, Gpatch3, Gpatch8, Gpbp1,
Gpbp1l1, Gpc1, Gpc4, Gpc5, Gpc6, Gpcpd1, Gphn, Gpi1, Gpkow, Gpm6a, Gpn1, Gpn3, Gpr101, Gpr107, Gpr108, Gpr12, Gpr137, Gpr137c, Gpr143, Gpr146, Gpr153, Gpr155, Gpr156, Gpr161, Gpr162,
Gpr173, Gpr176, Gpr180, Gpr19, Gpr22, Gpr27, Gpr37, Gpr4, Gpr45, Gpr6, Gpr68, Gpr75, Gpr83, Gpr85, Gprasp3, Gprc5a, Gprc5b, Gprc5c, Gprin1, Gprin2, Gps1, Gps2, Gpsm1, Gpsm2, Gpt2,
Gpx1, Gpx4, Gpx5, Gpx7, Gpx8, Gramd1a, Gramd1b, Gramd2b, Gramd4, Grap2, Grb10, Grb14, Grb2, Grb7, Grcc10, Greb1, Greb1l, Grep1, Grhl1, Gria2, Gria4, Grid1, Grid2, Grid2ip, Grik2,
Grik3, Grik5, Grin1, Grin2a, Grin2b, Grin2c, Grin3a, Grina, Gripap1, Grk2, Grk3, Grk4, Grk5, Grk6, Grm2, Grm8, Grn, Grpel2, Grsf1, Grtp1, Grwd1, Gsc, Gscdt, Gsdme, Gse1,
Gsk3a, Gsk3b, Gskip, Gsn, Gspt1, Gspt2, Gsr, Gss, Gsta3, Gsta4, Gstcd, Gstm5, Gstm6, Gsto2, Gstp1, Gstt2, Gstz1, Gsx1, Gtf2a1, Gtf2a1l, Gtf2a2, Gtf2b, Gtf2e2, Gtf2f2, Gtf2h1,
Gtf2h2, Gtf2h3, Gtf2h4, Gtf2h5, Gtf2i, Gtf2ird1, Gtf3a, Gtf3c4, Gtf3c5, Gtf3c6, Gtpbp1, Gtpbp2, Gtpbp3, Gtpbp4, Gtpbp6, Gtsf1, Gucd1, Gucy1a1, Gucy1b2, Gucy2e, Guf1, Guk1, Gulp1, Gusb, Gxylt1,
Gxylt2, Gyg1, Gypc, Gys1, Gzmk, H1f1, H1f2, H1f4, H1f7, H2-K1, H2-M3, H2-Q10, H2-Q4, H2-T10, H2-T23, H2-T24, H2-T25, H2ac10, H2ac11, H2ac13, H2ac15, H2ac18, H2ac20, H2ac21, H2ac22,
H2ac23, H2ac25, H2ac4, H2ac6, H2ac7, H2ac8, H2aj, H2ax, H2az1, H2az2, H2bc14, H2bc21, H2bc22, H2bc3, H2bc4, H2bc7, H2bc9, H2bw2, H3-3a, H3c1, H3c2, H4c1, H60b, H6pd, Habp4,
Hacd1, Hacd2, Hacd3, Hacd4, Hace1, Hacl2, Hadha, Hadhb, Hagh, Hand1, Hand2, Hap1, Hapln4, Harbi1, Hars1, Has2, Has3, Haspin, Haus2, Haus3, Haus5, Haus8, Havcr2, Hax1, Hbegf,
Hbp1, Hbs1l, Hccs, Hcfc1r1, Hcfc2, Hcn1, Hcn2, Hcrtr1, Hdac1, Hdac10, Hdac11, Hdac4, Hdac5, Hdac6, Hdac7, Hdac9, Hddc2, Hddc3, Hdgf, Hdgfl2, Hdgfl3, Hdhd2, Hdhd3, Hdlbp, Heatr1,
Heatr3, Heatr5a, Heatr5b, Heatr6, Hebp1, Hectd1, Hectd2, Hectd3, Hectd4, Hecw2, Heg1, Hells, Helq, Helt, Helz, Hemk2, Henmt1, Hepacam2, Heph, Hephl1, Herc1, Herc2, Herc3, Herc4, Herpud1,
Hes1, Hes2, Hes3, Hes6, Hexa, Hexb, Hexd, Hexim1, Hexim2, Heyl, Hfm1, Hgf, Hgfac, Hgs, Hhex, Hhip, Hhla1, Hibadh, Hibch, Hic1, Hic2, Hif1a, Hif1an, Hif3a, Hikeshi,
Hilpda, Hinfp, Hint1, Hint2, Hint3, Hip1, Hipk1, Hipk2, Hipk3, Hipk4, Hirip3, Hist1h2ap, Hivep1, Hivep2, Hivep3, Hjurp, Hk1, Hk2, Hkdc1, Hlcs, Hlf, Hlx, Hmbox1, Hmces, Hmcn1,
Hmg20a, Hmg20b, Hmga1, Hmgb1, Hmgb2, Hmgb3, Hmgcl, Hmgcll1, Hmgcr, Hmgcs1, Hmgn1, Hmgn2, Hmgn3, Hmgn5, Hmgxb4, Hmox1, Hmox2, Hmx1, Hmx2, Hmx3, Hnf1a, Hnf1b, Hnf4a, Hnrnpa0, Hnrnpa1,
Hnrnpa2b1, Hnrnpa3, Hnrnpab, Hnrnpc, Hnrnpd, Hnrnpdl, Hnrnpf, Hnrnph1, Hnrnpk, Hnrnpl, Hnrnpm, Hnrnpr, Hnrnpu, Hnrnpul1, Hnrnpul2, Hoga1, Homer1, Homer2, Homez, Hook1, Hook2, Hopx, Hormad1, Hormad2, Hoxa10,
Hoxa2, Hoxa3, Hoxa4, Hoxa5, Hoxa6, Hoxa7, Hoxa9, Hoxb1, Hoxb13, Hoxb2, Hoxb6, Hoxc8, Hoxc9, Hoxd1, Hoxd10, Hoxd13, Hoxd8, Hoxd9, Hp1bp3, Hpca, Hpcal1, Hpcal4, Hpdl, Hpf1, Hpn,
Hps1, Hps3, Hps4, Hps5, Hps6, Hr, Hras, Hrc, Hrh1, Hrh2, Hrh3, Hrk, Hs1bp3, Hs2st1, Hs3st1, Hs3st3a1, Hs3st3b1, Hs3st6, Hs6st1, Hs6st2, Hs6st3, Hscb, Hsd17b11, Hsd17b12, Hsd17b14,
Hsd17b2, Hsd17b4, Hsd17b7, Hsd17b8, Hsd3b7, Hsdl1, Hsdl2, Hsf1, Hsf2, Hsf2bp, Hsf3, Hsf4, Hsf5, Hsp90ab1, Hsp90b1, Hspa12b, Hspa13, Hspa14, Hspa1a, Hspa1l, Hspa2, Hspa4, Hspa4l, Hspa5, Hspa8,
Hspa9, Hspb1, Hspb6, Hspb9, Hspbap1, Hspd1, Hspe1, Hspg2, Hsph1, Htatip2, Htatsf1, Htr1a, Htr1b, Htr1d, Htr2c, Htr3a, Htr3b, Htr4, Htr6, Htr7, Htra2, Htra3, Hunk, Hus1, Huwe1,
Hvcn1, Hyal2, Hycc1, Hycc2, Hydin, Hyi, Hykk, Hyls1, Hypk, Iah1, Iapp, Iars1, Iars2, Iba57, Ibtk, Ica1, Ica1l, Icam1, Icam5, Ice1, Ice2, Icmt, Icosl, Id1, Id2,
Id3, Id4, Idh1, Idh3a, Idh3b, Idh3g, Idi1, Ido1, Ids, Idua, Ier2, Ier3ip1, Ier5, Ier5l, Iffo2, Ifit1bl1, Ifitm10, Ifitm2, Ifnar2, Ifrd1, Ifrd2, Ift122, Ift140, Ift172, Ift20,
Ift22, Ift25, Ift27, Ift38, Ift46, Ift52, Ift56, Ift57, Ift70a1, Ift70b, Ift74, Ift80, Ift81, Ift88, Iftap, Igbp1b, Igdcc4, Igf1, Igf2, Igf2bp1, Igf2bp2, Igf2bp3, Igf2r, Igfbp2, Igfbp4,
Igfbp5, Igfbp7, Igfbpl1, Ighmbp2, Igkv2-137, Igkv4-57, Igkv6-20, Igkv9-123, Igkv9-124, Iglon5, Igsf10, Igsf21, Igsf3, Igsf8, Igsf9, Igsf9b, Igtp, Ihh, Ikbip, Ikbkb, Ikzf2, Ikzf3, Ikzf5, Il10rb, Il11ra1,
Il12b, Il12rb2, Il13ra1, Il16, Il17d, Il17rb, Il17rd, Il18r1, Il18rap, Il1rap, Il1rapl1, Il1rapl2, Il20rb, Il21r, Il31ra, Il33, Il34, Il3ra, Il4i1, Il4ra, Il6st, Il7, Ildr2, Ilf2, Ilf3,
Ilk, Ilkap, Ilrun, Immp1l, Immt, Imp4, Impact, Impdh1, Impdh2, Ina, Inafm2, Inava, Incenp, Ing1, Ing2, Ing3, Ing5, Inhca, Inip, Inka2, Ino80, Ino80c, Ino80d, Ino80e, Inpp1,
Inpp4a, Inpp4b, Inpp5d, Inpp5e, Inpp5f, Inpp5k, Inppl1, Insc, Insig2, Insl6, Insr, Insyn1, Insyn2a, Ints1, Ints10, Ints11, Ints12, Ints13, Ints14, Ints2, Ints3, Ints4, Ints5, Ints6, Ints7,
Ints8, Ints9, Intu, Invs, Ip6k2, Ipmk, Ipo13, Ipo4, Ipo5, Ipo7, Ipo8, Ipo9, Ipp, Iqank1, Iqcb1, Iqce, Iqcg, Iqch, Iqgap1, Iqgap2, Iqgap3, Iqsec1, Iqsec2, Irag1, Irak1,
Irak2, Irak3, Ireb2, Irf1, Irf2, Irf2bp1, Irf2bp2, Irf5, Irf6, Irf8, Irgm2, Irs1, Irs2, Irs3, Irs4, Irx1, Irx2, Isca1, Isca2, Iscu, Isg20l2, Isl1, Isl2, Islr2, Ism1,
Ism2, Isoc1, Isoc2b, Ist1, Isy1, Isyna1, Itfg2, Itga2b, Itga3, Itga4, Itga6, Itga7, Itga9, Itgad, Itgav, Itgb1, Itgb1bp1, Itgb3bp, Itgb5, Itgb8, Itgbl1, Itih4, Itm2b, Itm2c, Itpa,
Itpka, Itpkc, Itpr2, Itprid1, Itprid2, Itprip, Itpripl1, Itsn1, Ivns1abp, Izumo4, Jade1, Jade2, Jag2, Jagn1, Jak2, Jak3, Jakmip1, Jakmip2, Jakmip3, Jam2, Jam3, Jarid2, Jazf1, Jdp2, Jhy,
Jkamp, Jmjd1c, Jmjd6, Jmjd8, Josd1, Josd2, Jph3, Jpt2, Jtb, Jun, Jund, Jup, Kalrn, Kank1, Kank2, Kank4, Kansl1, Kansl2, Kansl3, Kat14, Kat2a, Kat2b, Kat5, Kat6a, Kat6b,
Katna1, Katnal1, Katnb1, Katnbl1, Katnip, Kazald1, Kazn, Kbtbd11, Kbtbd12, Kbtbd2, Kbtbd3, Kbtbd4, Kbtbd6, Kbtbd7, Kcmf1, Kcna1, Kcna2, Kcna3, Kcna4, Kcna6, Kcnab1, Kcnab2, Kcnab3, Kcnb1, Kcnb2,
Kcnc1, Kcnc2, Kcnc3, Kcnc4, Kcnd1, Kcnd2, Kcng4, Kcnh1, Kcnh2, Kcnh3, Kcnh5, Kcnh6, Kcnh7, Kcnip1, Kcnip2, Kcnip4, Kcnj10, Kcnj12, Kcnj13, Kcnj14, Kcnj16, Kcnj2, Kcnj3, Kcnj4, Kcnj6,
Kcnj8, Kcnk1, Kcnk16, Kcnk2, Kcnk3, Kcnk5, Kcnk6, Kcnk7, Kcnk9, Kcnma1, Kcnmb4, Kcnn2, Kcnq1, Kcnq3, Kcnq4, Kcns1, Kcns3, Kcnt1, Kcp, Kctd1, Kctd10, Kctd12, Kctd13, Kctd15, Kctd17,
Kctd18, Kctd19, Kctd2, Kctd20, Kctd21, Kctd5, Kctd6, Kctd7, Kctd9, Kdelr1, Kdelr2, Kdf1, Kdg4, Kdm1a, Kdm2b, Kdm3a, Kdm3b, Kdm4a, Kdm4c, Kdm4d, Kdm5a, Kdm5b, Kdm5c, Kdm7a, Kdm8,
Kdr, Kdsr, Keap1, Khdc4, Khdrbs1, Khdrbs2, Khdrbs3, Kiaa0100, Kiaa0895, Kiaa1522, Kif12, Kif13a, Kif14, Kif16b, Kif17, Kif18b, Kif19a, Kif1a, Kif1b, Kif20a, Kif20b, Kif21a, Kif22, Kif24, Kif26a,
Kif26b, Kif2a, Kif3a, Kif3c, Kif5c, Kif6, Kif7, Kif9, Kifap3, Kifc1, Kifc3, Kifc5b, Kin, Kirrel1, Kirrel2, Kirrel3, Kit, Kitl, Kiz, Kl, Klc1, Klc3, Klc4, Klf10, Klf13,
Klf14, Klf2, Klf3, Klf4, Klf5, Klf7, Klf9, Klhdc1, Klhdc10, Klhdc8a, Klhdc8b, Klhl10, Klhl11, Klhl12, Klhl15, Klhl17, Klhl18, Klhl2, Klhl21, Klhl22, Klhl23, Klhl24, Klhl25, Klhl26, Klhl32,
Klhl35, Klhl36, Klhl38, Klhl42, Klhl5, Klhl6, Klhl7, Klhl9, Klk14, Klra7, Kmt2a, Kmt2d, Kmt2e, Kmt5a, Kmt5b, Kmt5c, Kndc1, Knl1, Knop1, Knstrn, Kntc1, Kpna1, Kpna2, Kpna3, Kpna4,
Kpna6, Kpna7, Kpnb1, Krabd3, Kras, Krcc1, Kremen1, Kremen2, Krit1, Krt13, Krt2, Krt222, Krt23, Krt7, Krt75, Krt79, Krt80, Krt82, Krt83, Krtap10-34, Krtap12-1, Krtap24-1, Krtap3-1, Krtap3-2, Krtap4-1,
Krtdap, Ksr1, Ksr2, Kti12, Ktn1, Kxd1, Kynu, L2hgdh, L3hypdh, L3mbtl1, L3mbtl2, L3mbtl3, Lacc1, Lactb, Lactb2, Lag3, Lama1, Lama2, Lama5, Lamb1, Lamb2, Lamb3, Lamc1, Lamc2, Lamp2,
Lamtor1, Lamtor2, Lamtor3, Lamtor5, Lancl1, Lancl2, Lao1, Lap3, Laptm4a, Laptm4b, Large1, Large2, Larp1, Larp1b, Larp4, Larp7, Lars1, Lars2, Las1l, Lasp1, Lat2, Lats1, Lats2, Layn, Lbhd1,
Lbhd2, Lbr, Lbx1, Lbx2, Lca5l, Lcat, Lce3f, Lce6a, Lck, Lclat1, Lcor, Lcorl, Lcp1, Lctl, Ldb1, Ldc1, Ldha, Ldhb, Ldhd, Ldlr, Ldlrad3, Leap2, Lef1, Lekr1, Lemd1,
Lemd2, Lemd3, Leng8, Leng9, Leo1, Lep, Lepr, Leprot, Letm1, Lgals3, Lgals4, Lgals8, Lgalsl, Lgi1, Lgi2, Lgi4, Lgmn, Lgr4, Lhb, Lhfpl1, Lhfpl2, Lhfpl3, Lhfpl4, Lhfpl5, Lhfpl6,
Lhpp, Lhx1, Lhx2, Lhx3, Lhx4, Lhx5, Lhx6, Lhx9, Lias, Liat1, Lif, Lifr, Lig3, Lig4, Lima1, Limch1, Limd1, Limd2, Limk1, Limk2, Lims1, Lims2, Lin28a, Lin28b, Lin52,
Lin54, Lin7b, Lin9, Lingo1, Lingo2, Lins1, Lipa, Lipc, Liph, Lipm, Lipt1, Lipt2, Litaf, Lix1, Lix1l, Llgl2, Llph, Lman1, Lman2, Lmbr1l, Lmbrd1, Lmbrd2, Lmcd1, Lmf2, Lmln,
Lmna, Lmnb1, Lmnb2, Lmo1, Lmo2, Lmo3, Lmo4, Lmtk2, Lmtk3, Lmx1a, Lnpep, Lnpk, Lnx2, Lonp1, Lonp2, Lonrf1, Lonrf2, Lonrf3, Loxl1, Loxl3, Loxl4, Lpar1, Lpar2, Lpar3, Lpar6,
Lpcat2, Lpcat3, Lpgat1, Lpin1, Lpin2, Lpin3, Lrat, Lrba, Lrch3, Lrch4, Lrfn1, Lrfn3, Lrfn4, Lrfn5, Lrig1, Lrig2, Lrmda, Lrp1, Lrp10, Lrp11, Lrp12, Lrp2, Lrp2bp, Lrp5, Lrp6,
Lrp8, Lrpap1, Lrpprc, Lrr1, Lrrc1, Lrrc10, Lrrc14, Lrrc15, Lrrc17, Lrrc20, Lrrc23, Lrrc24, Lrrc27, Lrrc28, Lrrc3, Lrrc32, Lrrc36, Lrrc4, Lrrc40, Lrrc41, Lrrc42, Lrrc46, Lrrc47, Lrrc4b, Lrrc56,
Lrrc57, Lrrc58, Lrrc59, Lrrc61, Lrrc63, Lrrc7, Lrrc75a, Lrrc8a, Lrrc8b, Lrrc8c, Lrrc8d, Lrrc9, Lrrcc1, Lrrfip1, Lrrfip2, Lrriq4, Lrrk2, Lrrn4, Lrrtm1, Lrrtm2, Lrrtm3, Lrsam1, Lrwd1, Lsm1, Lsm10,
Lsm11, Lsm12, Lsm14a, Lsm14b, Lsm2, Lsm3, Lsm4, Lsm5, Lsm6, Lsm8, Lsp1, Lsr, Lta4h, Ltb, Ltbp1, Ltbp4, Ltbr, LTO1, Ltv1, Luc7l, Luc7l2, Lurap1, Luzp1, Lxn, Ly6e,
Ly6g6c, Ly6h, Ly6k, Ly75, Ly96, Lyar, Lyn, Lypd1, Lypd3, Lypd4, Lypd6b, Lypla1, Lyplal1, Lyrm1, Lyrm4, Lyrm9, Lyset, Lysmd2, Lysmd3, Lyst, Lyzl4, Lyzl6, Lztfl1, Lzts1, Lzts2,
Lzts3, M1ap, M6pr, Mab21l2, Macf1, Macir, Maco1, Macrod2, Macroh2a1, Macroh2a2, Mad1l1, Mad2l1, Mad2l1bp, Mad2l2, Madcam1, Madd, Maea, Maf, Maf1, Mafa, Maff, Mafg, Mafk, Mag, Mageb16,
Mageb3, Magel2, Magi1, Magi2, Magi3, Maip1, Majin, Mal, Mal2, Mall, Malsu1, Malt1, Mamdc4, Maml1, Maml3, Mamld1, Man1a, Man1a2, Man1b1, Man1c1, Man2a1, Man2b2, Man2c1, Manbal, Manea,
Maneal, Manf, Mansc1, Maob, Map1a, Map1lc3a, Map1lc3b, Map2, Map2k1, Map2k2, Map2k3, Map2k4, Map2k6, Map2k7, Map3k1, Map3k10, Map3k11, Map3k12, Map3k14, Map3k15, Map3k20, Map3k3, Map3k4, Map3k5, Map3k6,
Map3k7, Map3k8, Map3k9, Map4, Map4k1, Map4k2, Map4k3, Map4k4, Map4k5, Map6, Map7, Map7d1, Map7d2, Mapk1, Mapk10, Mapk14, Mapk1ip1, Mapk1ip1l, Mapk3, Mapk6, Mapk7, Mapk8, Mapk8ip1, Mapk8ip2, Mapk8ip3,
Mapk9, Mapkap1, Mapkapk2, Mapkapk3, Mapkapk5, Mapkbp1, Mapre1, Mapre2, Mapre3, Mapt, Marchf1, Marchf10, Marchf2, Marchf3, Marchf4, Marchf5, Marchf6, Marchf7, Marchf8, Marchf9, Marcks, Marf1, Mark2, Mark3, Mark4,
Mars1, Marveld1, Marveld2, Mas1, Maskbp3, Mast1, Mast2, Mast3, Mast4, Mat2a, Mat2b, Matcap1, Matk, Matn2, Matn4, Mau2, Mavs, Mb21d2, Mbd3, Mbd5, Mbd6, Mbnl1, Mbnl3, Mboat1, Mboat2,
Mboat7, Mbp, Mbtd1, Mbtps1, Mc1r, Mc4r, Mc5r, Mcat, Mcc, Mccc1, Mccc2, Mcee, Mcf2, Mcf2l, Mcfd2, Mcidas, Mcl1, Mcm10, Mcm2, Mcm3ap, Mcm4, Mcm6, Mcm7, Mcm8, Mcmbp,
Mcmdc2, Mcoln1, Mcoln3, Mcph1, Mcrip1, Mcrip2, Mctp1, Mctp2, Mcts1, Mcu, Mcub, Mcur1, Mdc1, Mdga1, Mdga2, Mdh1b, Mdh2, Mdk, Mdm2, Mdm4, Mdn1, Me2, Me3, Meaf6, Mecom,
Mecp2, Mecr, Med1, Med12l, Med13, Med13l, Med14, Med16, Med17, Med18, Med19, Med21, Med22, Med24, Med25, Med26, Med27, Med28, Med29, Med30, Med31, Med4, Med6, Med8, Med9,
Medag, Mef2a, Mef2b, Mef2c, Mef2d, Megf10, Megf11, Megf8, Megf9, Mei1, Mei4, Meig1, Meikin, Meioc, Meiosin, Meis1, Meis2, Meis3, Memo1, Men1, Meox1, Mep1a, Mepce, Mertk, Mesd,
Mest, Met, Metap1, Metap1d, Metap2, Metrn, Metrnl, Mettl1, Mettl13, Mettl14, Mettl15, Mettl16, Mettl17, Mettl18, Mettl2, Mettl21a, Mettl22, Mettl23, Mettl25, Mettl25b, Mettl26, Mettl28, Mettl3, Mettl6, Mettl8,
Mettl9, Mex3b, Mex3c, Mex3d, Mfap1a, Mfap1b, Mfap2, Mfap3l, Mfap4, Mfap5, Mff, Mfge8, Mfhas1, Mfn1, Mfn2, Mfng, Mfrp, Mfsd11, Mfsd12, Mfsd2a, Mfsd2b, Mfsd6l, Mfsd8, Mga, Mgarp,
Mgat1, Mgat3, Mgat4a, Mgat4b, Mgat5, Mgat5b, Mgll, Mgme1, Mgrn1, Mgst1, Mgst3, Mia2, Mia3, Mib1, Mib2, Mical3, Micall2, Micos13, Micu1, Micu3, Mid1, Mid1ip1, Mid2, Mideas, Midn,
Mier1, Mier3, Mif, Mif4gd, Miga1, Miga2, Mims1, Mims2, Minar1, Minar2, Mindy1, Mindy3, Mindy4, Mink1, Mios, Mipep, Mipol1, Mis12, Mis18a, Mis18bp1, Misfa, Misp, Mitf, Mix23, Mki67,
Mkks, Mknk1, Mknk2, Mkrn1, Mkrn2, Mkrn3, Mks1, Mlana, Mlec, Mlf1, Mlf2, Mlh3, Mlip, Mllt1, Mllt10, Mllt11, Mllt3, Mllt6, Mlst8, Mlx, Mlxipl, Mlycd, Mmaa, Mmab, Mmachc,
Mmadhc, Mmd, Mme, Mmgt1, Mmgt2, Mmp11, Mmp14, Mmp15, Mmp17, Mmp2, Mmp23, Mmp24, Mmp25, Mmrn2, Mms19, Mms22l, Mmut, Mn1, Mnat1, Mnmip1, Mns1, Mnt, Mnx1, Moap1, Mob1a,
Mob3a, Mob3b, Mob3c, Mobp, Mocos, Mocs1, Mocs2, Mocs3, Mogat1, Mogs, Mok, Mon1a, Mon1b, Morc2a, Morc2b, Morc3, Morc4, Morf4l1, Morf4l2, Morn2, Morn4, Morn5, Mosmo, Mospd1, Mospd3,
Mov10, Mov10l1, Moxd1, Mpc1, Mpc2, Mpdu1, Mpdz, Mpg, Mphosph10, Mphosph6, Mphosph8, Mphosph9, Mpig6b, Mplkip, Mpnd, Mpp2, Mpp3, Mpped1, Mpped2, Mprip, Mpst, Mptx2, Mpv17, Mpv17l, Mpv17l2,
Mpzl1, Mrap2, Mrc2, Mre11a, Mreg, Mrgbp, Mri1, Mrm1, Mrm3, Mrnip, Mro, Mroh3, Mroh5, Mroh8, Mrpl1, Mrpl10, Mrpl11, Mrpl12, Mrpl15, Mrpl18, Mrpl19, Mrpl2, Mrpl20, Mrpl21, Mrpl22,
Mrpl28, Mrpl3, Mrpl32, Mrpl33, Mrpl35, Mrpl36, Mrpl39, Mrpl4, Mrpl42, Mrpl45, Mrpl46, Mrpl47, Mrpl48, Mrpl49, Mrpl52, Mrpl55, Mrpl57, Mrpl58, Mrpl9, Mrps10, Mrps11, Mrps12, Mrps15, Mrps16, Mrps17,
Mrps18a, Mrps18b, Mrps18c, Mrps2, Mrps21, Mrps22, Mrps23, Mrps24, Mrps27, Mrps28, Mrps30, Mrps31, Mrps33, Mrps35, Mrps5, Mrps7, Mrrf, Mrtfa, Mrtfb, Mrto4, Ms4a13, Ms4a14, Ms4a20, Ms4a5, Msantd1,
Msantd2, Msantd3, Msc, Msh2, Msh3, Msh4, Msh5, Msi1, Msl1, Msl2, Msl3, Msl3l2, Msmo1, Msrb2, Msrb3, Mst1r, Msto1, Msx1, Msx2, Msx3, Mt-Cyb, Mt1, Mta1, Mta2, Mta3,
Mtarc1, Mtarc2, Mtch1, Mtch2, Mtcl1, Mtcl2, Mtcl3, Mtco1, Mtco2, Mtdh, Mterf2, Mterf3, Mtf1, Mtf2, Mtfmt, Mtfp1, Mtfr1, Mtfr1l, Mtfr2, Mtg2, Mthfd1, Mthfd2l, Mthfr, Mtif2, Mtif3,
Mtln, Mtmr1, Mtmr10, Mtmr11, Mtmr14, Mtmr2, Mtmr3, Mtmr4, Mtmr7, Mtmr9, Mtnap1, Mtnd2, Mtnd5, Mtnd6, Mto1, Mtpap, Mtres1, Mtrex, Mtrf1l, Mtrr, Mtss1, Mtss2, Mttp, Mtus1, Mtus2,
Mtx1, Mtx2, Muc1, Mvb12a, Mvb12b, Mvk, Mxd4, Mxi1, Mxra8, Myb, Mybbp1a, Mybl2, Mybpc1, Mybpc2, Mybphl, Myc, Mycbp, Mycbp2, Mycbpap, Mycl, Mycn, Myct1, Myd88, Myef2, Myf6,
Myg1, Myh11, Myh14, Myh3, Myh9, Myl12a, Myl12b, Myl2, Myl3, Myl4, Myl6, Myl6b, Myl9, Mylk3, Mymx, Mynn, Myo10, Myo15a, Myo15b, Myo18a, Myo1c, Myo1d, Myo1f, Myo3a, Myo5a,
Myo5b, Myo6, Myo9a, Myo9b, Myocd, Myof, Myog, Mypop, Myrf, Myrip, Mysm1, Myt1, Myt1l, Myzap, Mzt1, Mzt2, N4bp2, N4bp2l2, Naa10, Naa11, Naa15, Naa16, Naa20, Naa25, Naa30,
Naa35, Naa38, Naa50, Naa60, Naaa, Nab1, Nab2, Nabp1, Nabp2, Nacc1, Nacc2, Nadk2, Nadsyn1, Naf1, Naga, Nagk, Naglu, Nagpa, Nags, Nalf1, Nalf2, Nampt, Nanp, Nap1l1, Nap1l2,
Napa, Napepld, Napg, Naprt, Narf, Nars1, Nat10, Nat8f1, Nat9, Natd1, Nav1, Nav2, Naxd, Naxe, Nbas, Nbdy, Nbea, Nbeal1, Nbl1, Nbn, Nbr1, Ncald, Ncam1, Ncam2, Ncan,
Ncapg, Ncapg2, Ncaph, Ncbp2, Ncbp2as2, Ncdn, Ncf2, Nck1, Nck2, Nckap1, Nckap5, Nckipsd, Ncln, Ncmap, Ncoa1, Ncoa2, Ncoa4, Ncoa5, Ncoa6, Ncoa7, Ncor2, Ncs1, Ncstn, Ndc1, Ndc80,
Nde1, Ndel1, Ndfip2, Ndnf, Ndrg1, Ndrg3, Ndst3, Ndst4, Ndufa10, Ndufa11, Ndufa13, Ndufa5, Ndufa6, Ndufa9, Ndufab1, Ndufaf4, Ndufaf5, Ndufaf6, Ndufaf7, Ndufaf8, Ndufb11b, Ndufb5, Ndufb8, Ndufb9, Ndufc1,
Ndufs1, Ndufs4, Ndufs5, Ndufs6, Ndufs7, Ndufs8, Ndufv2, Nebl, Necab1, Necap1, Necap2, Nectin1, Nectin3, Nectin4, Nedd4, Nedd4l, Nedd8, Nefl, Nefm, Negr1, Neil1, Neil2, Neil3, Nek1, Nek11,
Nek3, Nek4, Nek6, Nek7, Nek9, Nelfb, Nelfe, Nell1, Nell2, Nemf, Nemp1, Nemp2, Nes, Neto1, Neu1, Neu3, Neu4, Neurl1a, Neurl1b, Neurl2, Neurl3, Neurl4, Neurod1, Neurog1, Neurog3,
Nexn, Nf1, Nf2, Nfam1, Nfasc, Nfat5, Nfatc2, Nfatc2ip, Nfatc3, Nfatc4, Nfe2l1, Nfe2l2, Nfe2l3, Nfia, Nfib, Nfic, Nfil3, Nfkbib, Nfkbid, Nfkbie, Nfkbil1, Nfkbiz, Nfrkb, Nfs1, Nfu1,
Nfx1, Nfxl1, Nfyb, Nfyc, Ngdn, Ngef, Ngly1, Ngrn, Nhej1, Nherf1, Nhlh1, Nhlh2, Nhlrc3, Nhs, Nhsl1, Nhsl2, Niban1, Niban2, Nicn1, Nicol1, Nid2, Nifk, Nin, Ninj1, Ninj2,
Ninl, Nip7, Nipa2, Nipal2, Nipal3, Nipbl, Nipsnap1, Nipsnap2, Nisch, Nit2, Nkain1, Nkain2, Nkain3, Nkain4, Nkap, Nkapd1, Nkd1, Nkiras1, Nkpd1, Nktr, Nkx1-1, Nkx2-1, Nkx2-2, Nkx2-4, Nkx3-2,
Nkx6-2, Nkx6-3, Nle1, Nlgn1, Nlgn2, Nlgn3, Nlk, Nlrx1, Nmbr, Nmd3, Nme3, Nme4, Nme5, Nme6, Nme7, Nmnat2, Nmnat3, Nmral1, Nmrk1, Nmrk2, Nmt2, Nmur2, Nnat, Nnt, Noa1,
Noazfp, Nob1, Nobox, Noc2l, Noc3l, Nod1, Nod2, Nol12, Nol4, Nol4l, Nol6, Nol7, Nol8, Nol9, Nomo1, Nono, Nop10, Nop14, Nop16, Nop53, Nop56, Nop58, Nop9, Nopchap1, Nos1,
Nos1ap, Nosip, Notch1, Notch3, Notch4, Noto, Nova1, Nova2, Nox4, Noxo1, Npas1, Npas2, Npas4, Npat, Npb, Npc1, Npcd, Npepps, Npffr1, Npffr2, Nphp1, Nphp3, Nphp4, Nphs1, Nphs2,
Npm1, Npm3, Npnt, Npr1, Npr2, Npr3, Nprl2, Nprl3, Npy, Nqo2, Nr0b2, Nr1d1, Nr1d2, Nr1h5, Nr2c2, Nr2c2ap, Nr2e1, Nr2f1, Nr2f2, Nr2f6, Nr3c2, Nr4a1, Nr4a2, Nr4a3, Nr5a1,
Nr6a1, Nras, Nrbf2, Nrbp1, Nrcam, Nrdc, Nrep, Nrf1, Nrg1, Nrg3, Nrg4, Nrip1, Nrip3, Nrk, Nrp2, Nrros, Nrsn1, Nrtn, Nrxn1, Nrxn2, Nrxn3, Nscme3l, Nsd1, Nsd2, Nsd3,
Nsf, Nsg1, Nsmaf, Nsmce2, Nsmce3, Nsmce4a, Nsmf, Nsrp1, Nsun2, Nsun3, Nsun5, Nsun6, Nt5c, Nt5c1a, Nt5c2, Nt5c3, Nt5c3b, Nt5dc1, Nt5dc3, Nt5m, Ntan1, Ntf3, Ntf5, Nthl1, Ntm,
Ntn1, Ntn3, Ntn4, Ntn5, Ntng1, Ntng2, Ntrk3, Ntsr1, Nuak2, Nub1, Nubp1, Nubp2, Nubpl, Nucks1, Nucleolin, Nudc, Nudt1, Nudt10, Nudt11, Nudt12, Nudt13, Nudt16, Nudt18, Nudt19, Nudt2,
Nudt22, Nudt3, Nudt4, Nudt5, Nudt6, Nudt7, Nudt8, Nudt9, Nuf2, Nufip2, Numb, Numbl, Nup107, Nup133, Nup153, Nup155, Nup188, Nup205, Nup214, Nup35, Nup37, Nup42, Nup43, Nup50, Nup54,
Nup58, Nup85, Nup93, Nupr2, Nus1, Nusap1, Nutf2, Nutm1, Nxf1, Nxpe2, Nxpe3, Nxph4, Nxt1, Nyap1, Nyap2, Nynrin, Oaf, Oard1, Oas1b, Oas1c, Oas1g, Oasl1, Oaz1, Oaz2, Obi1,
Obox6, Obsl1, Ocel1, Ocln, Ocrl, Ocstamp, Odad2, Odc1, Odr4, Ofd1, Oga, Ogdh, Ogdhl, Ogfod1, Ogfod2, Ogfod3, Ogfrl1, Ogg1, Ogt, Oip5, Ola1, Olfm1, Olfm2, Olfm3, Olfml2a,
Olfml2b, Olfml3, Oma1, Omd, Omt2a, Onecut1, Opa3, Opcml, Ophn1, Oprd1, Optc, Optn, Or10ag52, Or10ag53, Or10d3, Or11j4, Or12d13, Or13ae2, Or1e30, Or1o1, Or1o11, Or1x2, Or2f1b, Or2r3, Or2t45,
Or4b1b, Or4d6, Or4f14d, Or4f15, Or4k52, Or51k2, Or51s1, Or52a24, Or52n20, Or5a3, Or5al5, Or5b113, Or5c1, Or6c69c, Or6d12, Or6x1, Or7d9, Or8h8, Or8k38, Orai1, Orai2, Orai3, Orc2, Orc3, Orc4,
Orc5, Ormdl1, Ormdl2, Os9, Osbp, Osbp2, Osbpl11, Osbpl1a, Osbpl3, Osbpl5, Osbpl6, Osbpl7, Osbpl8, Osbpl9, Oscp1, Osgep, Osgin2, Osmr, Osr2, Ost4, Ostc, Ostf1, Ostm1, Otop1, Otop2,
Otop3, Otp, Otub2, Otud1, Otud4, Otud5, Otud6b, Otud7a, Otud7b, Otulinl, Otx1, Ovca2, Ovol1, Oxct2a, Oxld1, Oxnad1, Oxr1, Oxsm, Oxsr1, P2rx2, P2rx3, P2rx4, P2rx5, P2ry1, P2ry12,
P2ry14, P2ry2, P3h1, P3h2, P3h3, P3h4, P4ha1, P4ha2, P4hb, P4htm, Pabir1, Pabpc1, Pabpc1l, Pabpc2, Pabpc4, Pabpn1, Pacrg, Pacrgl, Pacs2, Pacsin1, Pacsin2, Pacsin3, Padi2, Padi4, Paf1,
Pafah1b1, Pafah1b2, Pafah1b3, Pafah2, Pagr1a, Pagr1b, Pah, Paics, Paip1, Paip2, Paip2b, Pak1ip1, Pak3, Pak4, Pak5, Pakap, Palb2, Pald1, Palld, Palm, Palm3, Palmd, Pals1, Pals2, Pam,
Pamr1, Pan2, Pan3, Pank1, Pank2, Pank3, Panx2, Paox, Papola, Papolb, Papolg, Papss1, Paqr3, Paqr5, Paqr6, Paqr7, Paqr8, Paqr9, Pard3, Pard3b, Pard6a, Pard6g, Parg, Park7, Parl,
Parm1, Parp11, Parp12, Parp2, Parp4, Parp6, Parp8, Parp9, Parpbp, Pars2, Parva, Parvb, Pask, Pate2, Patj, Patl1, Patz1, Pawr, Pax2, Pax4, Pax5, Pax6, Pax9, Paxbp1, Paxip1,
Pbk, Pbrm1, Pbx1, Pbx2, Pbx3, Pbx4, Pcbd2, Pcbp1, Pcbp2, Pcbp3, Pcbp4, Pcca, Pcdh1, Pcdh10, Pcdh12, Pcdh15, Pcdh18, Pcdh19, Pcdh7, Pcdh8, Pcdh9, Pcdha1, Pcdha11, Pcdha2, Pcdha3,
Pcdha4, Pcdha5, Pcdha6, Pcdha7, Pcdha9, Pcdhb11, Pcdhb12, Pcdhb18, Pcdhb19, Pcdhb21, Pcdhb4, Pcdhb7, Pcdhb8, Pcdhb9, Pcdhga12, Pcdhga2, Pcdhgb4, Pcdhgb5, Pcdhgc3, Pcdhgc4, Pcdhgc5, Pced1b, Pcf11, Pcgf1, Pcgf3,
Pcgf5, Pcif1, Pclo, Pcm1, Pcmt1, Pcmtd1, Pcmtd2, Pcna, Pcnp, Pcnx1, Pcnx2, Pcnx3, Pcnx4, Pcolce, Pcsk1n, Pcsk2, Pcsk4, Pcsk5, Pcsk6, Pcsk7, Pcsk9, Pcx, Pcyox1l, Pcyt1a, Pdap1,
Pdcd10, Pdcd11, Pdcd2, Pdcd2l, Pdcd5, Pdcd6, Pdcd6ip, Pdcl, Pdcl3, Pde10a, Pde11a, Pde1a, Pde1b, Pde1c, Pde4a, Pde4b, Pde4c, Pde4d, Pde4dip, Pde5a, Pde6c, Pde6d, Pde7a, Pde7b, Pde8a,
Pde8b, Pde9a, Pdgfa, Pdgfb, Pdgfc, Pdgfra, Pdha1, Pdha2, Pdhb, Pdhx, Pdia3, Pdia4, Pdia5, Pdia6, Pdik1l, Pdk1, Pdk2, Pdk3, Pdlim1, Pdlim2, Pdlim3, Pdlim4, Pdlim5, Pdp1, Pdpk1,
Pdpr, Pdrg1, Pds5a, Pds5b, Pdss1, Pdss2, Pdxdc1, Pdxk, Pdxp, Pdzd2, Pdzd4, Pdzrn3, Pea15a, Peak1, Pear1, Pecr, Peds1, Peg10, Peg12, Peg3, Peli1, Peli2, Peli3, Pelo, Pelp1,
Pemt, Penk, Pepd, Per1, Per2, Per3, Perp, Pes1, Pet117, Pex1, Pex10, Pex11b, Pex11g, Pex12, Pex13, Pex14, Pex16, Pex19, Pex26, Pex5, Pex5l, Pex6, Pex7, Pfas, Pfdn1,
Pfdn4, Pfdn5, Pfdn6, Pfkfb2, Pfkfb3, Pfkfb4, Pfkl, Pfkm, Pfkp, Pfn1, Pfn2, Pfn4, Pgam1, Pgam5, Pgap1, Pgap2, Pgap3, Pgap4, Pgap6, Pgbd5, Pgf, Pgk1, Pgls, Pgm1, Pgm2,
Pgm2l1, Pgm3, Pgm5, Pgp, Pgrmc2, Pgs1, Phactr1, Phactr2, Phactr3, Phactr4, Phb1, Phb2, Phc2, Pheta2, Phf1, Phf10, Phf12, Phf13, Phf14, Phf19, Phf2, Phf20, Phf20l1, Phf21a, Phf21b,
Phf24, Phf3, Phf5a, Phf6, Phf7, Phf8, Phip, Phka1, Phka2, Phkb, Phkg2, Phlda1, Phldb1, Phldb2, Phlpp1, Phospho1, Phospho2, Phox2a, Phox2b, Phpt1, Phrf1, Phtf1, Phtf2, Phxr2, Phyhipl,
Pi4k2b, Pi4ka, Pi4kb, Pianp, Pias1, Pias2, Pias3, Pias4, Pibf1, Picalm, Pick1, Pid1, Pierce2, Piezo2, Pigc, Pigk, Pigl, Pigm, Pign, Pigo, Pigp, Pigq, Pigr, Pigs, Pigt,
Pigu, Pigx, Pigz, Pih1d1, Pih1d2, Pik3ap1, Pik3c2a, Pik3c3, Pik3ca, Pik3cd, Pik3ip1, Pik3r1, Pik3r3, Pik3r4, Pik3r5, Pikfyve, Pim2, Pin1, Pin4, Pink1, Pinlyp, Pip4k2a, Pip4k2b, Pip4k2c, Pip4p1,
Pip4p2, Pip5k1a, Pip5k1c, Pipox, Pisd, Pithd1, Pitpna, Pitpnc1, Pitpnm1, Pitpnm2, Pitpnm3, Pitrm1, Pitx1, Pitx2, Pitx3, Piwil1, Piwil2, Piwil4, Pja1, Pja2, Pjvk, Pkd2, Pkd2l2, Pkdcc, Pkdrej,
Pkhd1, Pkia, Pkib, Pkig, Pkm, Pkn1, Pkn2, Pkn3, Pknox1, Pknox2, Pkp1, Pkp3, Pkp4, Pla2g12a, Pla2g15, Pla2g2d, Pla2g2e, Pla2g5, Pla2g6, Pla2g7, Plaa, Plaat1, Plaat3, Plaat5, Plag1,
Plagl1, Plagl2, Plat, Plau, Plaur, Plcb1, Plcb3, Plcb4, Plcd1, Plcd3, Plcd4, Plce1, Plcg1, Plch1, Plcl1, Plcl2, Plcxd1, Plcxd2, Plcxd3, Pld1, Pld3, Pld4, Pld5, Plec, Plek2,
Plekha1, Plekha2, Plekha3, Plekha4, Plekha5, Plekha6, Plekha7, Plekha8, Plekhb1, Plekhf1, Plekhf2, Plekhg1, Plekhg2, Plekhg3, Plekhg4, Plekhg5, Plekhh1, Plekhh2, Plekhh3, Plekhm1, Plekhm2, Plekhm3, Plekho1, Plekho2, Plgrkt,
Plin5, Plk2, Plk3, Pllp, Plod1, Plod2, Plod3, Plp2, Plpp3, Plpp4, Plpp5, Plpp6, Plpp7, Plppr2, Plppr3, Plppr4, Plppr5, Plrg1, Pls1, Plscr1, Plscr3, Plscr4, Pltp, Plvap, Plxdc1,
Plxdc2, Plxna1, Plxna2, Plxna3, Plxnb1, Plxnb2, Plxnc1, Pm20d1, Pmaip1, Pmepa1, Pml, Pmm1, Pmp22, Pmpcb, Pms1, Pms2, Pmvk, Pnck, Pnisr, Pnkd, Pnkp, Pnldc1, Pnma2, Pnn, Pno1,
Pnp, Pnpla2, Pnpla5, Pnpla6, Pnpla8, Pnpo, Pnpt1, Pnrc1, Pnrc2, Poc1a, Poc1b, Poc5, Podn, Podxl2, Pofut1, Pofut4, Pogk, Poglut1, Poglut2, Poglut3, Pogz, Pola2, Polb, Pold1, Pold2,
Pold3, Poldip2, Poldip3, Pole, Pole2, Pole3, Pole4, Polg, Polg2, Polh, Poli, Polk, Poln, Polq, Polr1a, Polr1c, Polr1d, Polr1f, Polr1g, Polr2a, Polr2b, Polr2c, Polr2d, Polr2e, Polr2f,
Polr2h, Polr2j, Polr2k, Polr2l, Polr2m, Polr3a, Polr3b, Polr3c, Polr3f, Polr3g, Polr3gl, Polr3h, Polrmt, Pomc, Pomgnt1, Pomk, Pomp, Pomt1, Pomt2, Pon2, Pop4, Pop5, Pop7, Popdc1, Popdc2,
Popdc3, Por, Porcn, Postn, Pot1a, Pot1b, Pou2af1, Pou2af3, Pou2f1, Pou3f3, Pou4f1, Pou4f2, Pou5f1, Pou6f1, Ppa1, Ppa2, Ppan, Ppara, Ppard, Ppargc1b, Ppat, Ppcs, Ppdpf, Ppfia1, Ppfia3,
Ppfibp1, Ppfibp2, Pphln1, Ppib, Ppic, Ppid, Ppie, Ppig, Ppih, Ppil4, Ppil6, Ppl, Ppm1a, Ppm1b, Ppm1d, Ppm1e, Ppm1f, Ppm1g, Ppm1h, Ppm1k, Ppm1l, Ppm1m, Ppox, Ppp1cb, Ppp1cc,
Ppp1r10, Ppp1r11, Ppp1r12c, Ppp1r13b, Ppp1r13l, Ppp1r14b, Ppp1r14bl, Ppp1r16a, Ppp1r16b, Ppp1r1a, Ppp1r1b, Ppp1r1c, Ppp1r21, Ppp1r26, Ppp1r35, Ppp1r37, Ppp1r3d, Ppp1r3e, Ppp1r3f, Ppp1r7, Ppp1r8, Ppp1r9a, Ppp1r9b, Ppp2cb, Ppp2r1b,
Ppp2r2a, Ppp2r2c, Ppp2r2d, Ppp2r3a, Ppp2r3c, Ppp2r3d, Ppp2r5a, Ppp2r5b, Ppp2r5e, Ppp3ca, Ppp3cb, Ppp3cc, Ppp3r1, Ppp4c, Ppp4r1, Ppp4r2, Ppp4r3b, Ppp4r4, Ppp5c, Ppp6c, Ppp6r1, Ppp6r3, Pprc1, Ppt1, Ppwd1,
Pqbp1, Pradc1, Prag1, Prc1, Prcd, Prdm11, Prdm15, Prdm16, Prdm4, Prdm5, Prdm6, Prdm8, Prdm9, Prdx2, Prdx3, Prdx5, Preb, Prelid3a, Prelid3b, Prep, Prepl, Prex1, Prex2, Prickle1, Prickle2,
Prickle4, Prim2, Prima1, Prkaa1, Prkab1, Prkab2, Prkaca, Prkag1, Prkag2, Prkag3, Prkar1b, Prkar2a, Prkar2b, Prkca, Prkcd, Prkce, Prkcg, Prkch, Prkci, Prkcq, Prkcz, Prkd1, Prkd3, Prkdc, Prkg1,
Prkg2, Prkn, Prkra, Prkrip1, Prlhr, Prlr, Prm2, Prmt2, Prmt3, Prmt5, Prmt6, Prmt7, Prmt8, Prn, Prnp, Prodh, Prok2, Prom1, Prop1, Prorp, Prorsd1, Pros1, Proser1, Proser3, Prox1,
Prpf18, Prpf19, Prpf3, Prpf38a, Prpf38b, Prpf39, Prpf4, Prpf40a, Prpf40b, Prpf4b, Prpf8, Prph, Prps1, Prpsap1, Prpsap2, Prr12, Prr13, Prr14, Prr14l, Prr15l, Prr16, Prr23a1, Prr23a3, Prr23a4, Prr36,
Prr5, Prrc1, Prrc2a, Prrc2b, Prrc2c, Prrg2, Prrg4, Prrt1b, Prrt4, Prrx1, Prrx2, Prss12, Prss16, Prss21, Prss23, Prss35, Prss36, Prss38, Prss40, Prss44, Prss48, Prss53, Prtg, Prtn3, Prune2,
Prx, Prxl2a, Prxl2b, Prxl2c, Psap, Psat1, Psd, Psd2, Psd3, Psd4, Psen1, Psen2, Psip1, Pskh1, Psma1, Psma3, Psma4, Psma5, Psma7, Psmb2, Psmb4, Psmb5, Psmb8, Psmb9, Psmc1,
Psmc2, Psmc4, Psmc5, Psmc6, Psmd1, Psmd11, Psmd12, Psmd13, Psmd2, Psmd3, Psmd4, Psmd5, Psmd8, Psmd9, Psme1, Psme2, Psme3, Psme4, Psmf1, Psmg1, Psmg2, Psmg4, Pspc1, Psph, Psrc1
